# ZNF404 (zinc finger protein 404)

Organism: Homo sapiens
Source: DoRothEA, low-confidence levels D and E
Confidence scale: A (highest, curated) to E (lowest, predicted from motifs or co-expression)

Confidence E, positive mode of regulation (172):
NSUN6, LRRC37A2, ATP6V1G2, RAB40B, SLC27A1, SPAG8, MTERF2, C19orf18, EIF4H, RAD54B, ZGLP1, ZNF211, BRCA1, KYAT1, SLC23A3, ZMAT1, TCEANC, RABL2A, CSAD, RCCD1, FAM149B1, LRRC37A3, FAM227B, GRM6, ZNF518A,
QRICH2, CIMIP6, ZNF84, GTF2IRD2B, OSGEPL1, ZSCAN30, PEX6, CASP9, TBCK, ZSCAN26, CZIB, MTARC2, TIGD7, ASPA, TBC1D17, ANKRD13C-DT, MORN4, MRPL48, ELP1, ZNF629, HEMK1, ZNF607, FASTKD1, CCDC191, UBQLNL,
DNASE1, PYROXD2, ZNF527, ZNF577, APBB3, HEMK2, DCT, TRMT13, ZNF680, AGBL3, USP40, BGLAP, IGIP, MCMDC2, BTN3A2, SEMA5B, HSF4, CRAMP1, ZBED8, ZNF559, ZNF692, DZIP3, ZNF415, ZBED11, ZNF781,
ZNF585A, KLKB1, XAF1, STX16, WDR27, LMAN2L, FAM186A, ING4, AAAS, ZNF780B, EPHX2, PPP1R3E, NARS1, SLC38A6, DGLUCY, ABCC5, PSMD7, SH2B1, KAT2A, HP1BP3, ZNF233, CEP162, ZNF418, TMEM42, ATP2A2,
VN1R1, TRIM45, MAMDC4, ZNF182, SNHG28, MYH7B, ZNF493, DPY19L2, IFT172, ABHD1, ZNF626, CCDC180, TMEM260, ZNF862, RGL2, PGAP2, ZNF285, CCDC159, TSPOAP1, KRABD4, CCS, ZNF605, POGZ, PJVK, OMA1,
ZNF248, GLIPR1L2, CCDC146, CFAP70, METAP1D, MTRF1, SCNN1D, TMEM218, EIF2D, INO80E, TIA1, BET1, ZNF546, RFNG, INTU, COG4, HMGN3, POLI, PLGLB1, GALT, SPEF2, TMEM143, FUZ, SEMA4F, ZFP2,
ZNF540, TDRD3, PCMTD2, CDC16, ZNF610, ELMOD3, COMMD7, PPOX, ZNF638, SIRT5, RAD52, ECHDC2, ZNF528, ERI2, ZNF471, ZNF83, ATP6AP1L, ZNF630, CRELD1, MSANTD2, HERC4, PPP2R3B
